smooth muscle (part 1 of 2)
Homo sapiens, Harmonizome dataset HPA Tissue Protein Expression Profiles

Muscle tissue that lacks cross striations, that is made up of elongated spindle-shaped cells having a central nucleus, and that is found in vertebrate visceral structures (as the stomach and bladder) as thin sheets performing functions not subject to conscious control by the mind and in all or most of the musculature of invertebrates other than arthropods. (BRENDA Tissue and Enzyme Source Ontology, BTO_0001260)

Set type: tissue
Association: protein-tissue associations by differential expression of protein across tissues
Measurement: protein expression by immunohistochemistry

High expression (1110):
SPMIP5, SLC6A13, NALF2, YIF1A, KRT74, SHISA7, HAS1, GTF3C2, RNF182, CFAP97D1, ZBTB25, SERINC1, TUT4, IQSEC2, ESYT3, NEGR1, PP12613, GUCY2F, YEATS2, FADS3, KIF19, MYO18A, STRA6, RASGEF1A, EDN3,
LYPD5, NUDCD1, WDR91, GPR50, METTL25B, SDR39U1, WDR3, RORB, UROS, FAM171A1, ADAMTSL3, FAM209A, DCAF4L2, FEM1A, ANAPC4, BCL2L13, TEKT3, FLNA, SESN3, C19orf38, ADTRP, PCDHA8, UFD1, ODR4, PPCS,
ZC3H10, RAE1, ZNF197, HRH1, LYRM9, ANKZF1, ANKRD23, FHL3, DIRAS1, DPP3, RERG, RNF113B, BTN3A2, ST18, PRRG2, WNT10A, DTD2, C12orf76, HGH1, METTL27, COL6A2, MTRF1, ZSWIM6, SDCCAG8, NUDT9,
CCR10, TBX1, UCK2, SIN3B, USP38, CSNK1A1, ARSJ, CNN1, DRAP1, CLUH, THADA, WDFY4, MAEL, VCL, ICA1, CAPN3, CDH11, ADH5, GNG2, AIDA, PLEKHA5, SLMAP, ST3GAL5, KCNH5, DUS4L,
CPN1, POP7, ST6GALNAC6, IQCF5, TVP23C, TVP23B, SLC25A17, HEATR3, CYP2U1, TAGLN, DEF8, GRAMD1B, ELMOD3, SLC47A2, ACTRT1, MSC, MYH11, ACTA2, GINS2, SMTN, KCNN4, PRIM1, NRBF2, LITAF, SMCP,
SPATA31D4, COG8, CRYBB3, ANKRD20A2P, MTMR7, GRIP1, MIX23, CSN3, IFIT1, TTI1, ANKRD50, C11orf42, BMPR1A, OR5P3, DPP6, SLC43A3, GSE1, GGT7, CERS6, TOMM40L, ITGA5, DNAAF3, RBFOX2, MYLK, SRPRB,
CHRNA5, PLAGL2, PRLHR, BCAT1, NKD1, OTX1, GAPDHS, GLMP, KBTBD3, NRP2, SPMAP2, PITPNM3, SDF2, GTSE1, CALD1, ZSWIM9, LOC101928448, RNASE8, WASHC3, ZNF696, TAS2R41, REX1BD, FBLN5, LIMS2, ZDHHC16,
FZD2, MYL6B, ZCCHC14, TWNK, ZNF709, SOWAHD, EPX, AAMP, SFXN4, PLPP3, OR2T11, ENTR1, CFL2, GMNC, ZC4H2, KCNK18, THEM5, SPIC, P2RY14, IL38, FPGS, OXTR, ALDH1L2, SVBP, ABCB7,
CCL25, COL8A1, ZSCAN23, BTN2A1, DGKI, PABPC4, DUSP23, FLT1, SMC3, CALML6, IGSF23, PHF21A, SIRPB1, MYL12A, WDR74, ATP2C2, ELMO2, SCAND1, CDC6, UBTD2, SPANXA1, SPANXD, SPANXC, SPANXB1, ANKRD20A4P,
ACTC1, ANGPTL6, RHOF, AEN, DIP2A, PPP1R12B, CAVIN3, VRK2, EMILIN1, KLHL13, KLHL9, GAS2L3, TMEM150B, ZNF783, RBPMS, CALHM5, MYL9, MIR637, AOC3, USP7, S100A7P3, IGFL2, TPM3, FBLN2, ZNF490,
TEX26, NLRX1, EPHA7, ORAI2, CPEB4, NBEAL2, RAB39A, BTBD17, PGM5, UNK, NBPF3, ENOX2, RTF2, IGFBP4, ZFP36L2, RAB37, DES, NEK3, FBXW4, ITPKB, ACTA1, CCDC144A, OR5F1, ANKDD1B, KCTD15,
REEP1, LHFPL6, HHIPL2, FERMT2, SLC13A3, DIDO1, CLCF1, SUMF1, SLC2A12, CCDC102B, INTS4, QSOX1, NDUFAF7, TAFAZZIN, LDLRAP1, ATP6AP1L, GRXCR2, OR52D1, RSU1, SHCBP1, UBFD1, SETX, PRELID2, NBPF20, ARV1,
FRA10AC1, PKIB, CDH15, AMBRA1, DMPK, ZNF320, LOXHD1, RTL10, ORM1, GSDME, CUEDC2, IDE, LMTK3, PRODH2, QTMAN, TSPAN12, PPIAL4D, PPIAL4G, CCDC27, STARD4, HAUS5, GPR4, GRAMD1C, SYNM, MYL12B,
OOEP, SPAG4, RTN2, ABCC5, PRM3, SPOCD1, RUNX3, FAM178B, CDRT15, MED28, ADGRL4, DTD1, INTU, CITED4, UBASH3A, TEX261, GPC2, ERBIN, CACNA2D3, TUBGCP4, GPR171, ADO, PPIH, ARL6IP1, CDH13,
ART5, EMC10, RASSF6, MEX3B, LMBR1, RFX4, ATAT1, TRIM13, NLRC4, SPMIP7, ADGRG6, TRA2A, POLE3, TMEM273, XCR1, NCAPG, BTLA, ZNF423, PDGFD, MYL6, MYL1, VWA7, OR1B1, ACVR1, IFI44L,
NKX2-3, PLEKHG5, AVPR2, PCDHB15, HSFX2, THY1, XBP1, BPIFC, CCDC60, ANO3, ARHGEF26, RDH16, LANCL2, AOAH, KITLG, ADGRA3, RNF128, DPYSL3, PCED1A, ATP5F1D, SH3BP4, LOC401589, F2RL1, RNF103, PDLIM3,
TPRA1, AMTN, PPFIA4, MMP16, CATSPERD, LPP, DLX1, SLC38A4, EGR1, SLC7A1, SIRT2, OCA2, NUMBL, CLIP4, CCDC154, DEFB124, RNF112, CREB3L3, TASOR, PDGFC, AFMID, SLC30A2, TDO2, GZMH, VANGL2,
WDR45B, MRPS5, SHISA9, MRGPRF, TMEM11, DNAAF19, COL9A3, OR5T3, LRRK1, LINC01553, OXCT2, NICN1, CRYGS, C3orf36, ALDH3B2, HSF5, PLEKHH1, SH3BGRL3, SACK1A, PBXIP1, MED11, SRF, DDX59, RAB3IL1, SUN5,
NPAP1, TEDC2, PIANP, PGAP2, ARVCF, KIFBP, C11orf21, FBXL13, ZNF821, SLC5A3, MYH13, GALNT17, TPM1, RHNO1, ELL2, FGF2, TMEM132B, CDC25B, DGUOK, KCNS2, FOXO4, CTDSPL, NXPH1, SETD5, SHOC1,
SLC44A5, NECAP1, RHPN2, PRTG, CLDND2, ZFP92, LGALS9B, TACR3, SLC17A3, LRCH1, HEATR1, OR6B2, OR6B3, SYNPO2, EMC6, MAP7D1, PCNX3, WNK3, FAM124A, ATL2, HYDIN, SPATC1L, WNT8A, TMEM235, DHTKD1,
SLC37A1, ANKRD33, GNG11, MAGEC3, EMX2, SPATS2, RWDD3, GPR82, PRPS1, NET1, CTXN2, GARNL3, HS3ST5, CYP46A1, KNSTRN, TMEM114, SSX7, SSX5, SSX3, SSX1, MAGEB10, MRPL21, COX16, HMBOX1, METAP1D,
MAP4K5, IL13, IPO8, SLC11A1, AKIRIN1, FBXW2, LAMB2, GPR149, MGAT4B, MRPL32, GAREM1, SNAPC4, ARGFX, MOXD1, MIER3, ZNF280C, C9orf152, CD81, VCAN, NRIP2, ZNF626, RIPPLY1, CPTP, ACTG2, EHD2,
TINAGL1, CLPS, SLC30A7, C11orf58, ALOX5, ZNF268, CHLSN, KLC3, AMDHD2, NUS1, KCNQ4, EHD3, DTL, CAV2, ANGPTL3, ZNF350, MINDY1, ATPAF1, NTAN1, BRD2, TMEM92, BANF2, FHIP1A, BPNT1, LHFPL5,
ALPK1, LRCH3, MYO16, CIAO3, NAB1, PITPNM1, ZNF112, MEIS1, KRIT1, CCDC82, CEP20, DEFB113, SUN3, KDM1B, ZNF846, IL1R2, USB1, ACSM1, SLC68A1, ZNF417, SOD3, CDKL4, AGPAT5, LRRC74A, EI24,
COLCA1, GLRA4, EHD1, KRT25, ADGRL2, KCTD10, DEFB134, LINC02903, AMMECR1, RETREG2, SCML2, TTBK2, PRKD3, GPR176, ADAMTS15, KANK3, SLC24A2, CCDC78, PBOV1, TBC1D26, FIBCD1, KBTBD12, KCNK15, CENPT, TMEM47,
IGFALS, LINC01098, STAB2, PSTK, TMEM229A, ZBTB32, GNB5, TMEM140, KCNN2, TBC1D1, GRHPR, ZNF496, PPP6R2, HHLA1, IFITM3, IFITM2, MMP21, CSTPP1, BACH2, IFT46, COL4A2, SASS6, USP18, BAG2, DBNDD2,
MRGPRE, RSPH10B, RMDN1, SACK1B, DMP1, ZC3H12C, CWC15, WDR88, ZNF749, ASPHD1, SCUBE2, TULP2, HYAL3, RAB28, NPIPB8, LSM5, NPIPB15, CRTC1, PAK5, AXDND1, SPMIP8, NLGN4Y, NLGN4X, RSPRY1, CDK2AP2,
SGCZ, PNPLA1, HAUS6, DMRTC1, ZEB1, ORM2, C10orf90, CIMAP1A, C1orf141, EHD4, CAVIN1, DEPDC5, APOC1, MASTL, ARHGAP30, AEBP1, TTC39A, LRRC41, LEKR1, PBX1, RAB11A, FBXL22, PCDHA5, AP3S2, SLC7A6,
MMUT, ARMCX5, UTP14A, WDR83, RNF133, CNTN2, ZNF256, GPR148, NEU1, DNAH11, WNK4, IFNGR1, PSKH1, LIN54, GFRA1, AKAP12, MYRIP, PRND, TMEM43, SYNE1, LSMEM1, ABLIM2, BAMBI, SH3TC2, PTOV1,
MOCOS, RWDD2B, ASIC5, RP2, ZNF532, LCA5, MGAT1, CLCN5, TTLL4, JPH1, ZNF266, ATOSA, CCDC150, ZFP36L1, FANCD2, GOLIM4, SUPT7L, EIF2B4, GAB3, RRP36, SPACDR, PHLPP2, CEACAM4, AHNAK2, OSBPL6,
DEFB108B, DPM1, FN3KRP, PHLDB3, ZGPAT, CAVIN2, TMC7, IMMP1L, SLC35B3, EML1, GULP1, GSDMA, TLCD4, PSMG3, CACNB2, YOD1, GCKR, SLC30A3, FOXQ1, PLEKHA4, TEK, GJB5, RABGGTA, MTMR14, C1orf105,
B4GALT4, SMPD4, MVB12B, CHRM3, ACTBL2, SH2D3A, CTDP1, CIB2, THAP9, ZFP90, TNFSF4, PIDD1, SMLR1, ESPNL, TMEM202, CNTNAP3, ZNF579, NPIPB11, LMOD1, LARP1B, AGPAT2, ZFYVE28, TNPO2, PDGFA, PARD6G,
GPR88, DAAM1, ADCK1, TNFAIP6, ARHGEF11, SETD7, MFAP4, DHFR2, HSD17B6, TMEM218, TDRD7, ZNF200, BST1, GPR135, PSMG1, CLASRP, TMEM215, UST, KCNH7, LAMA1, MTARC2, TRIM11, NPY, AHSA2P, NPIPB3,
NPIPB4, NIM1K, NEMP1, SEPTIN10, C1orf56, CASS4, RTTN, C2orf76, PPP2R2B, ASIC3, SYTL2, REV3L, HLX, ATP5MC2, ARL10, LRGUK, SLC10A6, STRAP, FGF21, IARS1, MPP3, TEAD4, ZFP14, STIM2, PPP2R5B,
HOXA11, CALN1, ACTG1, ENHO, DDIT4L, CBX6, RAX2, PLN, PHLDB1, NPIPA5, NPIPA7, NPIPA1, NPIPA3, CCNG1, CAND1.11, MEIG1, KIF17, CCDC122, BPIFB6, DAPL1, TNIP3, UNC5CL, PTPRK, NIT1, ZFP82,
CRIP3, THNSL2, TPRN, LGI4, DHX36, SSX2IP, FN1, ITPKA, REXO2, TSSK3, MRPL50, SLC16A9, KCND2, SIRT4, PITPNC1, CDRT4, RAB26, FAP, CLIP3, PROSER2, POGLUT3, NRAP, GPR62, SLC28A1, CA3,
ZNF688, DCHS2, HSDL2-AS1, SNRNP25, KCNJ10, CACNG7, TRIM23, PYDC2, GRIN2C, SYT4, TBCA, TEKT5, CAV1, RNF19A, KCNH6, KRR1, AEBP2, MAOB, THBS1, NAA15, WDR64, KIAA1755, TERB1, SP9, MAN2C1,
FUT6, FUT5, FUT3, PGR, TMEM42, GASK1A, EHF, SCN4A, SLC35F2, PIK3C2A, CELF3, CNNM3, CRHBP, NEXN, ZNF101, KRT38, SH2D5, SYNPO2L, MRAS, UTP14C, TMX4, WDR38, ANXA5, MYO1A, BTN2A2,
ZSCAN5A, AKNAD1, ZNF771, N4BP1, CEP15, ATP8B4, DCLK3, LINC02897, RNF175, CRISP1, ACADS, PARVA, MRPS17, ALOX12, ICMT, TGM2, CCNYL1, MEGF10, PTGER3, SLN, GTPBP6, UQCC4, ACTMAP, EMD, NEO1,
STK38L, DTNA, ERMAP, TAGAP, SLC25A1, PLEKHF2, TMEM39B, ATP6V1H, CD101, MXRA7, KANSL1L, MICALL2, HYPK, UBTD1, SACK1C, FBXO24, NUDCD3, ADIPOQ, ENO2, SLC26A2, NYNRIN, MEF2C, ZC2HC1C, MYG1, ZNF37A,
SGCB, SMARCD3, C10orf120, TMTC2, TM9SF4, CCDC140, RLIM, FHAD1, TIMD4, UTP18, TRMU, STXBP3, SMURF1, CUL7, ZNF428, ARRDC4, KLHL3, FRMD3, SIPA1L3, MAP3K13, FCHSD1, ACCSL, PTGS1, NLRP4, ZNF823,
TENM2, PVRIG, INPP4B, SSC5D, MTMR11, AHCYL2, CXorf65, FZR1, ADAM7, PPP1R12C, RAPGEF5, RGPD1, GGACT, GABBR1, WDR72, MTCH2, SARDH, DRC12, TOGARAM1, TSPAN33, CBR3, CCDC107, PPP1R3C, MSRB3, AFG2B,
FHL1, NRCAM, MAP3K3, ZNF461, NADK, ERGIC1, TRIM52, MCUR1, C1orf94, SERPINH1, SPINK8, POU4F3, IGSF1, GAL3ST4, MOCS3, GZMM, ABTB1, MAP7D3, LRRC28, LAYN, AP2M1, ANKUB1, URB1-DT, KCNJ3, CEP89,
CYB5D2, CHST8, FOXD3, ULK4, POMGNT1, DMTN, EEF1AKMT1, BPIFB1, CNNM1, EPS8L3, HLA-DOA, TMEM255A, ERI3, ERN2, DSG4, LINC00254, SERTAD4, ITGB1, HSF1, MTFR2, ATP5F1C, P2RX2, EBF2, KCTD20, HSPB6,
ZNF449, TMOD1, TP53BP2, MSMO1, XKRX, PDGFB, RGS9BP, SLC22A24, MIR1915HG, PLPPR5

Low expression (3869):
CHP1, RGS6, LDAH, ZDHHC9, GUK1, LOC102723702, RGMA, LINS1, AKAP17A, PODNL1, PTCD1, ATP5MF-PTCD1, ASB8, ATP6AP2, MDH2, CAMK1D, TNFRSF13B, RPS7, C21orf91, OAS1, COG5, DNAJC4, SCNN1A, USP30, MELK,
DNAJC2, ANKEF1, EPHB2, EIF5B, DDB1, RPL23, EDRF1, MGAT5, GNAL, IFT20, GSTZ1, OR10Q1, IP6K2, PARP4, SDHAF4, CHST10, LRRN3, DCAF11, EIF4G1, DERL1, CARD10, DVL1, AP1AR, NDUFA8, BRPF1,
METAP1, PDE4DIP, COL21A1, MRPL55, SPCS2, GPD1, SECTM1, PPP5C, FTO, PMPCA, RNF187, RNF114, RASA3, ZPR1, MPZL1, ZFP28, NLRP10, FLT3, GCAT, PDCD2, GET4, RPS6KA2, DEPTOR, ARHGAP24, FKBP9,
NDUFA9, RPL14, PNKP, KIFAP3, CSNK2A1, EPHA1, CHCHD2, ABI1, ZNF70, CNTF, SNAPIN, TMED7, ZNF454, CCP110, ALG8, PPP4R3A, H2AP, SENP2, RESP18, CDK16, GPI, USP20, SP110, MORN5, ZNF22,
MRPL44, ATPAF2, LYSMD2, SCN7A, ABHD10, MAPK4, GATD3, TUBB4A, NOAZFP, FAM78A, EIF3F, SANBR, STOML3, FIS1, SP4, TBX22, CCKBR, OSBPL11, MRPS22, TUFM, MAPK8IP3, AGO2, TMIGD1, GGCT, RBP5,
SLC31A2, FIGNL1, HTR1E, ZFP69B, GRIK2, PTCH1, CAPN14, THOP1, PFDN2, NELFB, GIPC1, ATP6V1F, PTGER4, APOO, RAD1, SDHAF3, NTF3, GCN1, ARRDC1-AS1, NETO2, RAET1E, CCDC127, ZSCAN12, NOP53, TMEM39A,
SECISBP2, ATAD3B, ATAD3A, TMEM115, TFB1M, KCNC4, FABP12, RPL27A, MIGA1, UTS2B, CCT8L2, CWF19L1, BCR, HHIP, NGEF, SNHG28, MYEF2, CDC42BPB, TMEM165, OTOP3, SMOX, OBSCN, MLF2, ANKS6, GNA13,
RPS21, DESI1, DHRS7, VAPB, XYLB, ETFA, FES, CDK7, ENY2, ATP7A, IL1A, N4BP3, VNN3P, OR2K2, EIF6, NIF3L1, SLC25A24, NUBP2, PTCH2, HERC2, XTBD1, CHMP1B, DKK2, ERBB3, EIF3E,
MYB, USP9X, ARCN1, SLC36A1, PDK4, KCNA1, C9orf163, RPS4Y1, RPS4X, ATP5IF1, GBA1, UCKL1, ZBTB34, LOC102723788, ASPSCR1, PNMA6A, ANKRD37, TOP1MT, PEX19, DDX53, NDUFA12, EPRS1, DRC11, SUPV3L1, POP4,
EIF3B, DDX27, ZNRF3, IFNLR1, ERI2, ACAT1, PYCARD, TRAPPC8, PCBD2, IER3IP1, TMED4, TMED9, CTDNEP1, GPR174, TRPM7, NOP58, UNG, FANCI, SMIM20, GOLGA4, LY6G6F, DNAJC25, SLC4A5, QARS, CYB5R1,
POLB, DNAAF2, DISC1, SLC39A9, RPL17, BUB3, TYW2, PKD2L2, NAA25, EPS15L1, ZNF234, EFNB1, UFSP2, RASD1, KIDINS220, MAN2B1, UTP6, MINAR2, ARHGEF7, ETNK2, NF1, PRSS48, FEZ2, PGK1, GLT8D2,
MIOS, LRFN2, SCHIP1, BOLA2, OGG1, C16orf96, TMEM231, MEIOC, CA5B, MTA3, USH1G, ZNF213, MAP3K10, CAPN13, PATL1, CERS5, INPP5A, SDC4, NIPAL3, MRPS26, TJP2, ALG11, NAT16, CRYBG1, TNRC6A,
ZNF780A, ZNF780B, TTC7A, EIF2B2, RNF10, C8orf48, USP43, TBX4, URB2, PADI3, DTYMK, SNAPC5, COQ6, EFNA3, ZNF419, COQ8A, SUPT3H, ATP5PD, KGD4, INSM2, MSTN, ZNF471, USP5, TRIM27, ATXN7L1,
TNK2, C7orf25, MRPL52, DNAAF10, PCSK1, DHRS7B, MAPK8IP1, EFCAB3, KRTAP21-3, ZNF516, UQCRQ, CRTAM, SMPD1, MRPS10, ZSCAN16, KIAA1958, AHSA1, ETV4, POLR3GL, NME3, RNF157, CCDC42, PAF1, POLR3K, EIF3A,
ZDBF2, ACHE, RPL27, KLHDC8B, CDK17, TIAM2, PODN, ZFC3H1, PROKR2, SCFD1, PAN3, STIM1, ABCD3, IFNGR2, KRTAP23-1, SEC16A, USP51, SUSD6, EIF4H, MTF1, ACAD9, PRDX1, MSRB1, ADK, NDRG4,
GRAMD4, LIG3, CDC25C, PKP1, RCOR2, ZNF81, TTF2, NOMO3, PDIA6, CYB5R4, DAP3, PSMB1, TMPPE, ABCA3, METTL22, PSEN1, USO1, KLKB1, SRM, GET3, SCAMP2, C1orf162, PSMB2, RPL28, PTPN3,
THAP12, FAM3B, PREB, KANSL2, TBCE, NDRG2, FNDC9, MRPL20, PTPRQ, SEPTIN7, RPS23, SPOCK2, TFPT, ZNF565, AACS, NPHP3, ZFPL1, SPINT2, SCN9A, EFNB2, LYLDT1, SIL1, SOCS5, TESC, SPAG5,
MRPS23, CD276, PNPLA4, CEBPB, VPS35, CCDC47, ERP44, NUDC, TNKS, C20orf144, OSTF1, SRRD, ATP5ME, NRK, VTI1B, C6orf163, CHID1, AJAP1, ARHGAP6, PRMT3, B3GALNT2, FAM151B, KLRB1, MIR1-1HG, RSBN1L,
PPFIA2, PA2G4, CDK18, ADA, MARCHF7, C1GALT1, RFK, CSPG4, GGA3, GLB1, RPS15, EID2, PROSER3, SNX29, RHPN1, AFG2A, FRY, COA6, OXSM, PUS7, KIAA1614, HOXB9, CALCRL, GORASP2, MAPK8IP2,
PI4KB, PHEX, GLS2, B9D1, SQOR, ANXA3, THEM6, ATF7IP, FECH, MORF4L1, GSTK1, ZFPM2, RUSC1, ZMYND11, C4orf36, INTS15, KCNA4, CSNK1G3, SLC1A1, USP50, TMED10, RPL24, SBNO2, MATK, ZFYVE16,
AUH, EIF1AX, EIF1AY, SURF1, POLE2, NFRKB, DAZAP1, P2RY6, ZFP36, TRIM8, GSC2, PINK1, TMEM126A, VDAC2, COQ4, YPEL5, CABP5, NME2, LETM1, IL36A, GLOD5, PARP12, PABPC1, CDK20, ZRANB3,
SACM1L, SGSM3, GOT2, CACYBP, CRABP1, CCT7, DLX3, TANC2, WFDC1, FKBP3, CCDC43, GDI1, SCGB1D2, CALHM4, P2RX1, KALRN, TVP23A, CSTF1, SFXN1, DMAC2, MIGA2, KIAA1217, CSNK1D, HCRT, DPP7,
UNC93A, DTHD1, DNAJC13, RAB31, PSMD12, CTNNA3, RPLP2, RPL9, RRM2B, EIF4EBP3, PDF, TM2D3, CRELD1, ZWINT, NR3C2, MPI, P4HA1, HFE, TNFSF18, SON, PICALM, TMEM107, IGF2, UAP1L1, EPS8,
GPC3, KLC1, ZNF219, CCNI, ERAP1, HNRNPR, FASTK, FBXO33, ZNF619, AREG, SPPL2A, CAD, BBLN, NYAP1, BAALC, ARHGAP39, IL18R1, C19orf12, RDH14, CTNNB1, TRIM40, NUDT1, GRN, PSMA2, NUCB1,
COMMD1, TRIM42, LMBRD2, NOX1, POR, SOX2, CDC123, C8orf44-SGK3, SGK3, INPP5B, RPS10-NUDT3, SERAC1, ATXN2, PPP1CC, RALGPS2, NUP210, RPS3, VIRMA, MARS2, CCIN, CDH7, SHARPIN, OR5L1, OR5L2, TBC1D16,
GPD2, MGME1, TEKTIP1, GIT2, AGPAT4, RTN4R, PCBP3, SHMT2, PPP4C, CEP295, SCUBE3, AKT1S1, NUDCD2, RPS28, IL1R1, TDRD12, PARP6, CCT6A, SLC36A4, ZMPSTE24, HPSE, CDKAL1, MAP2K3, FAM78B, WDR45,
SKP1, EMC2, DBNL, IGFBP6, NDUFA1, HKDC1, COPE, ARHGEF16, HECW1, POLR1B, TPI1, TMEM45A, MRPL18, NRIP3, ARFRP1, NMUR1, JKAMP, VASH1, ABCE1, MX1, BMPR1B, YWHAB, NLRP12, MARCHF8, TMEM63C,
CCDC160, IFI6, RPS6KA5, IL17RD, PCYT2, NAIP, GABRG3, ATP2B2, PHKA2, ODC1, CHST15, FAM25C, FAM25A, ZFP57, CACNA1H, RTKN, APPL2, BIRC2, RPL10L, ZNF541, ATP8A1, GSR, ICOSLG, DMAC2L, CASC3,
ACACB, CSDC2, CYTIP, C5orf22, NMRAL1, IVD, POC1B, OCIAD1, HTT, ATOSB, C2CD3, SP100, WWOX, ARHGAP12, SPRYD7, AP1G1, MMP25, RAB18, OR2M4, AK2, TGIF2LY, JTB, ZNF341, EEF1D, LRRC17,
RPL41, SIRPB2, PLEKHA2, CDCA7, API5, WDR81, IRAK3, RNF38, CAPN6, PRKDC, ZNF48, SDHD, TC2N, AGAP2, FLOT1, SIDT1, SHMT1, NHSL3, RAB6B, HAP1, IL32, CCNDBP1, KLHL14, RSPO1, HSPA4,
ELAC2, DIPK2B, SUB1, TCF12, UBXN4, NPS, PHGDH, RAB19, PNLIPRP3, PUM1, EIF2B3, DZIP1L, SARS1, PPP2R3C, HBS1L, RIOX2, BCKDK, IMPA1, SPSB3, TLR5, RUNDC1, SLC60A2, ZNF282, WDFY1, CEP72,
CLPSL2, RCN3, HEY2, EML4, COBL, SUCLG1, IGSF9B, SMDT1, PIAS1, MECR, MBOAT2, CES4A, MMEL1, PASK, MOSPD3, RAB4A, TPRX1, FRMD1, CCT3, KLF17, CCDC73, NPPC, ADCY9, SEC31B, CCNG2,
PDSS1, UEVLD, CLINT1, TNIP2, GKAP1, MCL1, ATP1B3, CX3CL1, TOR1A, NCBP2, COX7C, CDK9, RILPL2, CHMP1A, PPIP5K1, LELP1, C6orf62, CDC42EP2, SLC7A6OS, SPIB, CCDC15, GPX4, MYBBP1A, ZBED10P, MCF2,
SEC23IP, LARP4B, IGF2BP3, RAB9A, PPP1R37, MIB1, STK38, DYRK2, ZFYVE1, CAMTA1, KRI1, EFHC1, TUBG2, RNF181, SELENOP, OBI1, TXNDC15, PTPN13, ACOX2, EEIG2, TMEM184B, TMEM25, GRIK1-AS2, AARD, PCDH17,
LRRC59, TOMM6, ELF1, ERC1, BRCA2, EIF3CL, CERS3, CAPN10, OGFR, MAPKAPK2, NTAQ1, STARD13, DMAC1, TMEM87B, MRPL3, VPS13A, AMZ1, CNOT9, COL20A1, RPS10, MMAB, PLA2G6, TRAPPC14, CXADR, HSD17B12,
UQCRH, ZNF614, TMEM234, NPDC1, STK32B, PMPCB, OGT, FMO2, RPS16, PROX2, TUBB1, CGRRF1, EIF3M, SLC6A20, BAIAP2, PPM1A, STYXL1, NR1D1, STRADA, EIF3C, SETD3, CCDC85B, MOGS, SKIC3, GTF2H5,
NIPSNAP3A, CYP20A1, ITPRID1, LAMC2, PPIB, KLRG2, ELMO3, KHDC4, POC5, ERP29, MED16, VAPA, CFAP107, GPX1, LSR, RACK1, TMEM232, LMNTD1, ERLIN1, DDX18, SH2B2, FAM187B, SOCS1, LTBP4, ERH,
ZFAND2A, OPN3, WDR87, ERMARD, IGSF9, RIOK2, ESRP1, BTNL9, UPF3B, LAMTOR4, VSIG8, SSR4, TROAP, IGLL5, EXOSC9, HNRNPUL1, TXNRD2, TAC1, KHDC3L, RFC2, CIT, PLCXD1, GRIN1, ZNF669, C1orf54,
RREB1, SMC1A, SKIC2, HSPA14, POLH, SLC39A8, WFDC5, ERO1A, STRN, PLAAT3, PLAAT2, PPP1R27, RGS11, FAXDC2, EXO5, NDUFA7, MIR224, SEC61B, CSTF3, KCNJ12, COPB1, BAX, WHRN, XRCC4, TMEM156,
TRAPPC6A, MED31, PLK4, TRIM38, FXYD3, TP53RK, DPAGT1, TRAP1, DRAM2, MAPK14, CPNE5, SDF2L1, ALG13, COL10A1, EZR, PKHD1L1, SLC30A9, SAMD4B, MCOLN2, TAMALIN, HDAC6, SNAI3, COX5B, PEX13, C1orf50,
SSR3, GPR142, HINT1, CENPB, GPR132, RPGRIP1, MRPL11, IL1RAPL2, GANAB, NIPSNAP3B, YAE1, PGD, CTSB, GSTM4, TEP1, GOSR2, CREB3L1, RHBDF2, C16orf89, KIF7, PITX3, AIM2, TBC1D15, CCHCR1, TPP2,
TOP1, NUDT7, LOC101928623, ABRAXAS2, TRIP11, ZNF20, SRR, PLA1A, EBAG9, TRO, HIP1R, IPCEF1, SLC25A27, TRPA1, CC2D1B, RBM23, TBC1D14, STK24, KLHL7, C7, KDELR1, HDLBP, IMPDH2, NSG1, LIAT1,
ZNF526, MKLN1, PKM, DENND11, H1-3, SLC7A2, KDSR, ACOT13, RNF138, TMEM200A, GPR45, SMU1, MTHFD1, BMPER, RPAIN, TTI2, HIBCH, LOC102724007, RPS6KA3, TAPBP, CEP95, PRMT5, MTM1, ATP6V1A, ZNF10,
CCDC136, NELL1, ABLIM3, PEX6, M1AP, MRPS12, SLC35B4, CARMIL2, SNAP29, OSMR, CCN2, TCHH, SAMD4A, CIROZ, ABCA10, ACOXL, DNAJB12, PITPNM2, RLN3, COQ5, ZNF24, CRPPA, KLHL25, BCKDHB, SLC6A8,
IDI1, SHTN1, VAV1, DCTN2, HECTD1, CCK, MDM4, SYTL3, YARS2, ARMCX6, NCLN, STARD5, RAD54B, ST6GALNAC4, ZNF343, ELOF1, MAN1B1, NCK1, PPP1R13L, ARK2N, BLOC1S5, FITM1, DEFB114, LOC102723386, PABPC3,
C11orf68, TUBB2B, S100Z, FOXRED2, PLEKHD1, NREP, GIMAP8, TRAK2, TRIM4, SNX11, STK33, NCKAP1L, MANSC1, BDKRB1, VTI1A, SYNJ2, MARCHF1, PRP4K, FAT3, COL18A1, KCNE4, PSMD14, CD2AP, DNAJA1, UMAD1,
CD274, LNPEP, INPP4A, SOCS3, UCHL5, YWHAH, GRB7, INIP, MLH1, UNC13C, DELE1, NSUN6, CIBAR1, INF2, COPB2, NAA60, CNDP2, ZNHIT1, SDK1, MRPS18A, MAPK1, TUBB6, TUBB3, TRMT112, EIF5,
TRIM3, ATE1, PDIA4, GPR22, SUMO3, GUCA1B, ZFYVE19, NUP43, MPST, DNAJC17, EIF3J, PCDHB7, KIF26B, PREX1, KDELR2, TRAPPC1, NDST1, ARL16, GRIPAP1, GRPEL2, SNF8, BOLA3, KBTBD8, DTWD1, C1orf220,
ZNF189, IL12RB2, MRPL22, VPS16, FAM3C, LACTB, NUP85, CKAP2L, KCMF1, SYT17, DNAH8, MST1, AMN, KIAA1143, GNB1L, TM9SF2, SYNDIG1L, CNR1, DNAJB14, BMERB1, ZNF329, ANKRD30A, MARK2, DNMT3L, ERAP2,
TSNAXIP1, NSD2, PEX14, PIK3R3, ANGPT1, MND1, OGFOD1, AGBL3, PCGF3, MCHR1, EXOSC8, HSPB2, C9orf72, KATNB1, BRD10, SLC4A8, RAP1GDS1, SHKBP1, ST3GAL1, PPP1R3F, KLF9, ZNF160, TGFB3, NBR1, MANF,
CD2BP2, EIF4B, CYP1A1, GOLGA3, RPL19, GRSF1, CDK5, UTS2, SGO1, STARD9, OR4K1, DHX37, LOC102724536, ERO1B, MRPL54, NEK4, NXNL2, GTPBP3, EIF4ENIF1, F11R, HOXA5, ZNF513, MEGF11, TRIM71, VBP1,
UBE3C, KATNA1, QRSL1, PPM1N, BORCS6, IGDCC3, ZC2HC1A, FLOT2, CENPF, FOXS1, FEN1, MMP10, CIMIP2A, FEM1C, ARL11, PCBP2, LOC100507670, BTBD8, COG3, FAM91A1, ANXA11, SOCS2, NDUFS5, PLPP6, PLBD2,
PLEKHJ1, SPRY3, C16orf86, STK3, CAP1, NOL3, MT-CO3, THEMIS2, MAP7, EIF2S2, CHRDL2, RGS10, TASOR2, RARB, SDHA, DHRS1, HILPDA, FAM149B1, EFNA5, ZNF90, SIK2, GALE, NAGA, AHNAK, YWHAE,
AGFG1, CFAP90, IL12A, ST3GAL6, PTPRF, HK2, RPP40, CAPRIN1, NUAK1, PFDN4, PMM1, MRPS30, PAPOLB, DLD, ACTR6, JPH3, RPL10A, GAS1, SPDYC, ARHGEF2, CTTNBP2NL, SLC39A14, CLEC16A, UMODL1-AS1, DUSP1,
NOL8, RPL34, GLT1D1, UBE2I, ADAT1, ZNF844, SPX, PITX1, CHRNB1, GM2A, VPS50, TKT, PNPLA8, ZFHX2, GTPBP8, ZNF615, P2RX4, DYRK4, SCIMP, TESMIN, BMX, PCNT, TMEM17, MCM3AP, YIPF2
